Abnormal pelvis bone ossification
Homo sapiens, DisGeNET, all sources

UMLS: C4021525
Class: Anatomical Abnormality

Score 0.1 to 0.3 (7):
CTSK, LBR, DYNC2I1, WDR35, IFT80, DYNC2H1, DYNC2I2
